Gene set: MCAS
Species: Homo sapiens
Database: Harmonizome dataset CCLE Cell Line Gene Mutation Profiles
Description: cell line derived from ovary (Cancer Cell Line Encyclopedia)
Set type: cell line
Association: gene-cell line associations by mutation of gene in cell line
Measurement: gene mutation by hybrid capture sequencing

Genes (111):
- APC (APC regulator of Wnt signaling pathway)
- ADAM28 (ADAM metallopeptidase domain 28)
- MAP3K19 (mitogen-activated protein kinase kinase kinase 19)
- ILK (integrin linked kinase)
- TLK1 (tousled like kinase 1)
- CDKN1A (cyclin dependent kinase inhibitor 1A)
- HSF1 (heat shock transcription factor 1)
- NCAM1 (neural cell adhesion molecule 1)
- MECOM (MDS1 and EVI1 complex locus)
- TNK2 (tyrosine kinase non receptor 2)
- NPR1 (natriuretic peptide receptor 1)
- GNAS (GNAS complex locus)
- PPP3CA (protein phosphatase 3 catalytic subunit alpha)
- MAP3K1 (mitogen-activated protein kinase kinase kinase 1)
- CREB3L2 (cAMP responsive element binding protein 3 like 2)
- STK36 (serine/threonine kinase 36)
- STAT1 (signal transducer and activator of transcription 1)
- BCL11B (BCL11 transcription factor B)
- FBN2 (fibrillin 2)
- PAX3 (paired box 3)
- SMAD4 (SMAD family member 4)
- MAML3 (mastermind like transcriptional coactivator 3)
- STK31 (serine/threonine kinase 31)
- MSH3 (mutS homolog 3)
- PIK3CA (phosphatidylinositol-4,5-bisphosphate 3-kinase catalytic subunit alpha)
- GUCY2C (guanylate cyclase 2C)
- MAP3K4 (mitogen-activated protein kinase kinase kinase 4)
- NR2F1 (nuclear receptor subfamily 2 group F member 1)
- DDX10 (DEAD-box helicase 10)
- MAP2K6 (mitogen-activated protein kinase kinase 6)
- EPHA8 (EPH receptor A8)
- LRP1B (LDL receptor related protein 1B)
- FGFR3 (fibroblast growth factor receptor 3)
- LPP (LIM domain containing preferred translocation partner in lipoma)
- SSU72 (SSU72 homolog, RNA polymerase II CTD phosphatase)
- AURKC (aurora kinase C)
- AAK1 (AP2 associated kinase 1)
- TTN (titin)
- NR1H2 (nuclear receptor subfamily 1 group H member 2)
- CSF1R (colony stimulating factor 1 receptor)
- ADCK1 (aarF domain containing kinase 1)
- JUN (Jun proto-oncogene, AP-1 transcription factor subunit)
- BTRC (beta-transducin repeat containing E3 ubiquitin protein ligase)
- ASPH (aspartate beta-hydroxylase)
- HIPK2 (homeodomain interacting protein kinase 2)
- CDK18 (cyclin dependent kinase 18)
- HNF1A (HNF1 homeobox A)
- PIK3C2A (phosphatidylinositol-4-phosphate 3-kinase catalytic subunit type 2 alpha)
- STK38L (serine/threonine kinase 38 like)
- CLTCL1 (clathrin heavy chain like 1)
- NGFR (nerve growth factor receptor)
- TEC (tec protein tyrosine kinase)
- LRRK1 (leucine rich repeat kinase 1)
- MLLT10 (MLLT10 histone lysine methyltransferase DOT1L cofactor)
- SLK (STE20 like kinase)
- TCEA1 (transcription elongation factor A1)
- MAF (MAF bZIP transcription factor)
- TP53BP1 (tumor protein p53 binding protein 1)
- KAT6A (lysine acetyltransferase 6A)
- TLN1 (talin 1)
- PDGFRA (platelet derived growth factor receptor alpha)
- ALPK1 (alpha kinase 1)
- PREX2 (phosphatidylinositol-3,4,5-trisphosphate dependent Rac exchange factor 2)
- VEGFC (vascular endothelial growth factor C)
- HIF1A (hypoxia inducible factor 1 subunit alpha)
- PAWR (pro-apoptotic WT1 regulator)
- CXCR4 (C-X-C motif chemokine receptor 4)
- CUBN (cubilin)
- RPS6KB1 (ribosomal protein S6 kinase B1)
- MAPKAPK3 (MAPK activated protein kinase 3)
- ITPR2 (inositol 1,4,5-trisphosphate receptor type 2)
- EIF2B5 (eukaryotic translation initiation factor 2B subunit epsilon)
- PIK3C2G (phosphatidylinositol-4-phosphate 3-kinase catalytic subunit type 2 gamma)
- PTK7 (protein tyrosine kinase 7 (inactive))
- PDK4 (pyruvate dehydrogenase kinase 4)
- CEP43 (centrosomal protein 43)
- MYLK2 (myosin light chain kinase 2)
- DACH1 (dachshund family transcription factor 1)
- MAP2K1 (mitogen-activated protein kinase kinase 1)
- CHRNB4 (cholinergic receptor nicotinic beta 4 subunit)
- LRRK2 (leucine rich repeat kinase 2)
- FN1 (fibronectin 1)
- EPHA6 (EPH receptor A6)
- TG (thyroglobulin)
- KLF6 (KLF transcription factor 6)
- ADGRG4 (adhesion G protein-coupled receptor G4)
- GRIA3 (glutamate ionotropic receptor AMPA type subunit 3)
- MYLK (myosin light chain kinase)
- FLI1 (Fli-1 proto-oncogene, ETS transcription factor)
- PMS1 (PMS1 homolog 1, mismatch repair system component)
- PRKDC (protein kinase, DNA-activated, catalytic subunit)
- PSKH1 (protein serine kinase H1)
- FANCE (FA complementation group E)
- CYP3A4 (cytochrome P450 family 3 subfamily A member 4)
- CDKN2A (cyclin dependent kinase inhibitor 2A)
- MAML2 (mastermind like transcriptional coactivator 2)
- BRD2 (bromodomain containing 2)
- EIF3A (eukaryotic translation initiation factor 3 subunit A)
- MAP3K14 (mitogen-activated protein kinase kinase kinase 14)
- KRAS (KRas proto-oncogene, GTPase)
- ADGRB3 (adhesion G protein-coupled receptor B3)
- PRKCA (protein kinase C alpha)
- RPN1 (ribophorin I)
- RPS6KA5 (ribosomal protein S6 kinase A5)
- PDE4DIP (phosphodiesterase 4D interacting protein)
- RECQL4 (RecQ like helicase 4)
- ABL2 (ABL proto-oncogene 2, non-receptor tyrosine kinase)
- MGA (MAX dimerization protein MGA)
- MAP3K13 (mitogen-activated protein kinase kinase kinase 13)
- CNTN6 (contactin 6)
- CXCL12 (C-X-C motif chemokine ligand 12)
